C6 annulus fibrosus
Mus musculus, Alliance of Genome Resources curated wild-type expression

Identifier: EMAPA:19462
Parent terms: is a annulus fibrosus; part of C6 intervertebral disc
Aspect: anatomical structure

Genes expressed here (1):
- Cdh2 (cadherin 2): (TS23, RNA in situ) PMID:21267068
